# calyx of Held (GO:0044305)

Organism: Mus musculus
Source: miEAA, GO Annotations indirect mature

microRNAs (91):
mmu-miR-3089-5p, mmu-miR-3065-5p, mmu-miR-7a-1-3p, mmu-miR-298-5p, mmu-miR-362-5p, mmu-miR-320-3p, mmu-miR-3106-5p, mmu-miR-329-3p, mmu-miR-669m-3p, mmu-miR-741-3p, mmu-miR-124-3p, mmu-miR-466k, mmu-miR-362-3p, mmu-miR-24-3p, mmu-miR-15a-5p, mmu-miR-34a-5p, mmu-miR-876-5p, mmu-miR-466e-3p, mmu-miR-466d-5p, mmu-miR-1903, mmu-miR-669f-3p, mmu-miR-501-3p, mmu-miR-466d-3p, mmu-miR-297b-3p, mmu-miR-1194,
mmu-miR-3087-3p, mmu-miR-1188-5p, mmu-miR-467f, mmu-miR-466f-3p, mmu-miR-1906, mmu-miR-181a-5p, mmu-miR-149-5p, mmu-miR-425-5p, mmu-miR-363-5p, mmu-miR-3098-5p, mmu-miR-3082-5p, mmu-miR-692, mmu-miR-590-3p, mmu-miR-26a-5p, mmu-miR-466i-5p, mmu-miR-136-5p, mmu-miR-466i-3p, mmu-miR-9-5p, mmu-miR-5101, mmu-miR-324-3p, mmu-miR-667-3p, mmu-miR-665-3p, mmu-miR-804, mmu-miR-466n-3p, mmu-miR-140-5p,
mmu-miR-500-3p, mmu-let-7b-5p, mmu-miR-3473a, mmu-miR-297a-5p, mmu-miR-223-3p, mmu-miR-5125, mmu-miR-882, mmu-miR-466l-5p, mmu-miR-34b-5p, mmu-miR-709, mmu-miR-185-5p, mmu-miR-207, mmu-miR-3473d, mmu-miR-7a-2-3p, mmu-miR-301b-3p, mmu-miR-3471, mmu-miR-3086-3p, mmu-miR-496a-3p, mmu-miR-466a-3p, mmu-miR-7b-5p, mmu-miR-706, mmu-miR-494-3p, mmu-miR-340-5p, mmu-miR-541-5p, mmu-miR-466n-5p,
mmu-miR-466q, mmu-miR-543-3p, mmu-miR-1224-5p, mmu-miR-546, mmu-miR-758-3p, mmu-miR-5110, mmu-miR-1195, mmu-miR-203-3p, mmu-miR-1199-5p, mmu-miR-5135, mmu-miR-467g, mmu-miR-703, mmu-miR-674-5p, mmu-miR-377-3p, mmu-miR-503-5p, mmu-miR-3105-5p
